sphinganine-1-phosphate aldolase activity
Xenopus tropicalis, Gene Ontology annotations

Catalysis of the reaction: sphinganine 1-phosphate = phosphoethanolamine + palmitaldehyde.

Identifier: GO:0008117
Parent terms: is a aldehyde-lyase activity
Aspect: molecular function
Evidence codes: IBA biological aspect of ancestor; IEA electronic annotation

Genes annotated directly (1):
- sgpl1 (sphingosine-1-phosphate lyase 1): enables, IEA; IBA
